abnormal palatal shelf bone ossification
Mus musculus, Mouse Genome Informatics, Mammalian Phenotype annotations of single-gene genotypes

any anomaly in the ossification of the the osteogenic blastemata of the palatal processes of the maxillary and palatine bones formed in the mesenchyme of the hard palate

Identifier: MP:0021217
Parent terms: is a abnormal intramembranous bone ossification; is a abnormal palatal shelf morphology

Genes whose perturbation gives this phenotype (4):
- Six2 (sine oculis-related homeobox 2): Six2<tm3(EGFP/cre/ERT2)Amc>/Six2<tm3(EGFP/cre/ERT2)Amc> PMID:31765609
- Tmem107 (transmembrane protein 107): Tmem107<tm1Lex>/Tmem107<tm1Lex> PMID:28954202
- Ihh (Indian hedgehog): Ihh<tm1Amc>/Ihh<tm1Amc> PMID:21364421
- Tgfbr3 (transforming growth factor, beta receptor III): Tgfbr3<tm1.1Jba>/Tgfbr3<tm1.1Jba> PMID:25382630
